Organism: Homo sapiens
Source: GenCC gene-disease validity submissions

Genes (1):
- AMPD1 (adenosine monophosphate deaminase 1): strong (autosomal recessive, Labcorp Genetics (formerly Invitae)) PMID:1631143 PMID:1922051; limited (autosomal recessive, PanelApp Australia) PMID:21343608 PMID:27296017

Disease: myopathy due to myoadenylate deaminase deficiency
Identifier: MONDO:0014220
